# GO0030178 negative regulation of wnt receptor signaling pathway

Organism: Homo sapiens
Source: miEAA, miRWalk GO mature

microRNAs (92):
- hsa-let-7b
- hsa-let-7b-5p
- hsa-let-7c-5p
- hsa-let-7f-5p
- hsa-miR-1-3p
- hsa-miR-100-5p
- hsa-miR-106b-5p
- hsa-miR-10a-5p
- hsa-miR-1180-3p
- hsa-miR-1226-3p
- hsa-miR-124-3p
- hsa-miR-1296-5p
- hsa-miR-130b-3p
- hsa-miR-132-3p
- hsa-miR-140-5p
- hsa-miR-149-5p
- hsa-miR-155-5p
- hsa-miR-15a-5p
- hsa-miR-15b-5p
- hsa-miR-16-1-3p
- hsa-miR-16-5p
- hsa-miR-17-5p
- hsa-miR-181a-5p
- hsa-miR-181b-5p
- hsa-miR-181c-5p
- hsa-miR-181d-5p
- hsa-miR-183-5p
- hsa-miR-186-5p
- hsa-miR-18a-5p
- hsa-miR-191-5p
- hsa-miR-192-5p
- hsa-miR-193b-3p
- hsa-miR-195-5p
- hsa-miR-196a-5p
- hsa-miR-196b-5p
- hsa-miR-19a-3p
- hsa-miR-19b-1-5p
- hsa-miR-205-5p
- hsa-miR-20a-5p
- hsa-miR-215-5p
- hsa-miR-218-5p
- hsa-miR-221-3p
- hsa-miR-222-3p
- hsa-miR-23a-3p
- hsa-miR-23b-3p
- hsa-miR-24-3p
- hsa-miR-25-3p
- hsa-miR-26b-5p
- hsa-miR-296-3p
- hsa-miR-296-5p
- hsa-miR-29a-3p
- hsa-miR-29b-3p
- hsa-miR-302a-3p
- hsa-miR-302c-3p
- hsa-miR-30b-3p
- hsa-miR-30b-5p
- hsa-miR-30c-2-3p
- hsa-miR-30c-5p
- hsa-miR-31-5p
- hsa-miR-320a-3p
- hsa-miR-320c
- hsa-miR-324-3p
- hsa-miR-324-5p
- hsa-miR-335-5p
- hsa-miR-338-3p
- hsa-miR-338-5p
- hsa-miR-34a-5p
- hsa-miR-34b-3p
- hsa-miR-365a-3p
- hsa-miR-374b-5p
- hsa-miR-375-3p
- hsa-miR-423-3p
- hsa-miR-423-5p
- hsa-miR-424-5p
- hsa-miR-425-5p
- hsa-miR-449a
- hsa-miR-454-3p
- hsa-miR-484
- hsa-miR-503-5p
- hsa-miR-520b-3p
- hsa-miR-545-3p
- hsa-miR-615-3p
- hsa-miR-652-3p
- hsa-miR-657
- hsa-miR-744-5p
- hsa-miR-769-3p
- hsa-miR-877-5p
- hsa-miR-9-5p
- hsa-miR-92a-3p
- hsa-miR-92b-3p
- hsa-miR-93-5p
- hsa-miR-99a-5p
